LYPD4 (Homo sapiens): relations recorded in MSigDB transcription factor motif sets

LYPD4 has its expression controlled by FOXM1; SP1.